microRNA: mmu-miR-741-3p
Species: Mus musculus
Database: DIANA-TarBase v9

Targets supported by HITS-CLIP (13):
Lrrc58 Arid3a Kmt2a Plekha2 Bnip2 Elac1 Fam107b Zbtb22 Atp5f1a Hycc2 Susd6 Arhgap1 Sptbn1
